Gene set: positive regulation of bone mineralization
Species: Homo sapiens
Database: Harmonizome dataset GO Biological Process Annotations 2015
Description: Any process that activates or increases the frequency, rate or extent of bone mineralization. (Gene Ontology, GO_0030501)
Link: http://amigo.geneontology.org/amigo/term/GO:0030501
Set type: biological process

Genes (33):
ASXL2, BMP2, BMPR1A, SMAD3, ADRB2, PKDCC, BMP6, TGFB1, TFAP2A, P2RX7, ACVR2B, CD276, BMPR2, ACVR1, FBN2, PTH, FAM20C, NELL1, OSR1, MEF2C, GPM6B, KL, WNT4, ATRAID, MIA3,
OSR2, BMP4, WNT10B, BMPR1B, ACVR2A, TGFB3, LTF, BMP7
